# MBD3 (methyl-CpG binding domain protein 3)

Organism: Homo sapiens
Source: ChEA3 tissue library, skin
Content: genes co-expressed with the factor in samples of this tissue

Co-expressed genes (300):
RABL6, CENPB, ARHGDIA, FKBP8, LMF2, TAOK2, RBM42, GNA11, FZR1, NELFB, AKT1, TELO2, PFKL, CSNK1G2, CALM3, ATAD3A, GNB2, STK11, SLC4A2, STRN4, SCAF1, SCYL1, BTBD2, MAZ, MAF1,
MAP2K2, U2AF2, SGTA, MED16, CTB-50L17.10, IRF2BP1, TP53I13, SART1, NCLN, PPP6R1, RAB1B, INO80E, TRIR, OGFR, ZNF205, ZNF653, PPP1R12C, RALY, ZNF787, REXO1, CHMP1A, HGS, DAPK3, PPP4C, SZRD1,
UBXN6, PTMS, CORO1B, PPP1R9B, RNF40, AP2A1, ZNF865, CDC37, GPAA1, TMUB1, SF3A2, BAG6, TMEM259, DDX54, UBE2M, UBE2J2, PRKCSH, TAF6L, LRFN4, THOP1, CACTIN, PRKACA, TMEM250, COPE, PPP5C,
MLLT1, SLC38A10, WIZ, RAB35, STARD3, RAB11FIP3, INPPL1, CFL1, EPN1, STUB1, FBXW5, SSBP4, CCDC106, MGAT4B, HSF1, SENP3, ZNF428, PTOV1, ZNF777, SDF4, RANBP3, NUCB1, TBC1D9B, CDK16, KHSRP,
TMEM184B, LLGL1, DYNC2I2, RAB5C, ZC3H7B, TRABD, RANGAP1, FAAP100, TLE5, LRP3, LRRC45, TSC22D4, PTPA, PIGQ, KCTD17, SLC52A2, USF2, AKT1S1, AKT2, RIC8A, ANAPC2, LZTS2, GFER, EVI5L, CEP131,
KEAP1, LMNB2, DOHH, USP5, TSR3, BCAR1, CLPTM1L, SRRT, ZNF358, CIC, MTCH1, CD151, ZBTB45, NADK, TBC1D10B, TSPAN4, PPP1R37, DGKZ, ZNF512B, GNAI2, GNL1, GSK3A, FBXL19, MAP7D1, MRPS34,
SEPTIN9, PKN1, ARFGAP1, SCAMP4, GDI1, GTPBP6, PFN1, GPS1, PIK3R2, PPP1R16A, ABHD17A, KLC2, CPSF1, INTS1, YKT6, TRMT2A, PLEKHM2, CIZ1, TAB1, MCRIP1, RHOT2, BOP1, H2AX, PGAP6, PPP6R2,
VARS1, MED25, CAPN15, KLF16, DCAF15, FASTK, TMEM129, ELK1, UPF1, SBF1, TRAF7, INF2, AP3D1, UBE2S, CDIPT, SYMPK, NEURL4, B4GALT2, PES1, SNRNP70, POLD1, FAM234A, PLXNB2, MTA1, MGAT1,
SORBS3, MAPKAPK2, RFNG, PSMD3, LZTR1, RAB11B, GTF2F1, POLR2E, NDOR1, ALYREF, MRPL4, ADAT3, BAX, SLC12A4, PNPLA6, ADRM1, ERF, VPS4A, LRWD1, RAVER1, MBOAT7, SH3GL1, LONP1, CTBP1, RNF187,
SPINDOC, EGLN2, ZFTRAF1, DHX37, PRPF19, CDC42EP1, MEPCE, PTBP1, TBL3, PCNX3, DRAP1, CARM1, ATXN7L3, TMEM198, HIRA, PPP2R1A, TMEM240, PCBP4, SHKBP1, SMARCB1, CSK, SUPT5H, GPR137, PPP1R14B, CCAR2,
TRMT61A, CLPTM1, RPUSD1, PNKP, FXR2, GRINA, RNF126, RECQL4, ARL6IP4, TADA3, UBTD1, NSMF, CTDNEP1, PIN1, DUS1L, MZT2B, HOMER3, P4HB, TOMM40, SYDE1, WDR18, SURF4, RPS6KA4, ZNF837, SLC75A1,
NACC1, SLX9, PAQR4, ARMC6, PDAP1, POLDIP2, SCRIB, BSG, FAM50A, MYO1C, PEX10, PUF60, AP1B1, C8orf82, IKBKG, ABHD12, APH1A, MGRN1, TSSC4, MIB2, SH2B1, ADD1, SIX5, AGPAT2, B3GALT6
